Amyloid fiber formation
Homo sapiens, miEAA, miRPathDB Reactome mature

microRNAs (32):
hsa-miR-1238-5p, hsa-miR-1276, hsa-miR-1287-5p, hsa-miR-1293, hsa-miR-138-5p, hsa-miR-146a-3p, hsa-miR-296-3p, hsa-miR-320b, hsa-miR-34a-5p, hsa-miR-363-5p, hsa-miR-3940-5p, hsa-miR-4483, hsa-miR-4507, hsa-miR-4758-5p, hsa-miR-4766-5p, hsa-miR-5004-3p, hsa-miR-5693, hsa-miR-615-3p, hsa-miR-629-5p, hsa-miR-652-3p, hsa-miR-653-5p, hsa-miR-6745, hsa-miR-6748-5p, hsa-miR-6756-5p, hsa-miR-6759-5p,
hsa-miR-6766-5p, hsa-miR-6793-5p, hsa-miR-6802-5p, hsa-miR-6822-3p, hsa-miR-6839-3p, hsa-miR-760, hsa-miR-8057
